Relations of Homo sapiens DIP2C in curated interaction databases, through Pathway Commons

DIP2C interacts with HNRNPL (BioGRID) [PMID 28611215]; KCNE3 (BioGRID) [PMID 33961781]; PCBD1 (IntAct/BioGRID) [PMID 20211142]; PIP4K2A (IntAct/BioGRID) [PMID 28514442, 33961781]; PIP4K2C (BioGRID) [PMID 33961781]; TOP3B (BioGRID) [PMID 35748872]; TRIM25 (BioGRID) [PMID 29117863]; TRIM67 (BioGRID) [PMID 36215168].